Organism: Homo sapiens
Source: ChEA3 tissue library, retina
Content: genes co-expressed with the factor in samples of this tissue

Co-expressed genes (300):
AP1B1P2, TFF1, SPRR2F, TPH1, TPRX1, RP11-304C16.2, C2orf69P1, RAC1P9, ATP5F1BP1, OR6M3P, ATP5PBP7, ZNF723, OR4D5, SPATA31E1, RP11-304C16.3, RP11-249C24.12, RP11-451J24.1, RP6-29D12.3, AC079305.5, VDAC1P10, RPS15AP25, RPS15AP9, RP11-438F14.10, RP11-543E8.2, LHX8,
ZNF729, ZNF680P1, RP11-1180F24.3, POTEJ, MTND4LP21, VN1R76P, RP11-759L5.2, PGAM1P2, RP11-329A14.2, RPS23P7, OR10G9, ASS1P6, RPL7P5, AC099535.4, BRWD1P1, RP3-406A7.1, RPL34P33, RPSAP28, AC011155.1, CYCSP48, RP11-524L6.2, RP11-392C20.1, AC108039.1, RP11-672L10.5, AC092170.1,
AC068137.13, BNIP3P36, CCNQP2, BIRC8, SLC25A5P8, RAD23BP2, TMEM225, AC004920.2, AC006445.6, C1DP2, RP11-28P17.3, RP11-352B15.5, OR13H1, FRG1, TNPO1P2, ARL2BPP2, CTD-3093M3.1, ST6GALNAC5, COX5BP1, RP11-571E6.1, RP4-580O19.2, TOMM20P2, SNRPGP8, RP11-301G21.1, AC010492.2,
RPS8P3, ARL6IP1P1, RP11-315O8.1, RP11-347C18.1, RP11-538P18.1, XTBD1P1, RPS4XP17, SDC4P, AC114755.4, CTC-661I16.2, RP11-147K6.2, RP3-352A20.1, IMPDH1P11, ATP5MC2P1, TRIM34, ZNF98, MTCL1P1, RPS17P11, RPL19P14, MT1P3, OR10G8, CCNQP3, RP4-803A2.1, PPEF1, IGLVI-20,
RARRES2P10, RP11-299H22.4, TUBB4BP5, VN1R69P, TBCAP1, GS1-466O4.5, RARRES2P7, RPS4XP21, AC087651.1, AGGF1P7, RP11-408E1.1, RP6-218J18.2, AC002523.1, RP5-1050K3.3, MTRNR2L13, RPL21P6, GAPDHP51, KRT89P, ATP6V1E1P1, AC079112.1, RP1-146I3.1, OR10G4, RP11-107C16.2, TRPC5OS, RP11-26F2.2,
GPLD1, PPP6R2P1, RP11-101B14.1, KB-1205A7.1, BNIP3P30, AMY1A, RP11-129H15.4, RP13-75G22.1, VDAC1P2, RP11-967K21.2, RP11-59O2.1, RP1-50A13.1, C2orf69P2, OR2T10, ZNF560, RPL36AP35, OR2G6, RPL36AP6, AC104389.31, RPSAP31, RP11-716A19.3, ZFYVE9P1, RP11-983C2.1, RP11-1217F2.1, RPS7P6,
OR10S1, PTMAP8, LHX5, SGCD, TUBB4BP7, RP1-101G11.2, EIF5P1, RP11-313E4.1, GAPDHP54, RP11-369J21.11, RPL17P51, GAPDHP63, ZNF257, OR1AA1P, MNX1, RP13-177J6.3, KCNT2, RP11-3J11.1, WDFY2, RP1-154J13.2, RP11-109P14.8, CTA-714B7.4, RP11-92C4.4, AC009502.1, ZNF728,
INSM2, DUXAP6, ZNF625, CENPF, MTRNR2L3, FANCL, IGDCC3, AC000077.2, CHCHD3P1, RP1-136J15.5, ALDH7A1P3, RP11-204K16.1, RP11-467N20.7, ELOVL2, AMYP1, HSPA1B, RP4-724P12.1, CTB-158E9.2, MSH6, RP11-560G2.2, CTC-308K20.4, AC092573.2, CTSL3P, RP13-347D8.1, LRFN2,
ZPLD1, RP11-166J22.1, AKAP13, RP1-154J13.3, NPM1P43, CTB-23I7.2, TP53TG3HP, P2RY10BP, DUXB, RPLP1P11, RP11-472F19.1, CDV3P1, JARID2, MRM3P2, GVINP2, ZNF99, HSPA1L, UBBP1, RP11-369G6.2, NF1P3, FAM135B, RP11-183C12.1, GJA6P, HLA-DRB8, MYH10,
RP11-763B22.7, ZNF208, RP5-837J1.1, RP11-76H14.5, RP11-275A14.1, SUCLA2P3, OR5AW1P, RP5-945F2.1, FTH1P5, TAF1B, GAPDHP46, AF165138.7, MCM3, UBBP4, RP11-963H1.1, TBC1D3F, RP11-416L21.2, RP11-145O15.2, QRFPR, NF1P12, PRPS1P1, GUSBP10, VTA1P2, PCDHB5, MSH2,
ZNF730, EXOC2, RP11-305L7.5, RPL17P20, EYA2, DEK, RPSAP23, CCNQP1, AGL, ALDH5A1, TEX14, H4C3, CTB-56J15.1, KIAA1586, APOBEC2, ISL2, CDC5L, SNRPCP8, ACTR3P3, BLM, PTCH2, KCNS2, CLUHP6, RPL10L, AC017079.3,
ZIM2, RP11-636N17.1, SNX6P1, SALL1, RP11-12P19.2, INSYN1, TJP3, RP11-465I4.3, RP11-299H22.3, HELLS, SLC2A2, ZNF679, RP11-713H12.2, AC007064.29, DNM1P33, ZNF124, DHX57, AC018735.1, NOS1AP, GPC5, ZNF451, RP11-388B24.4, RP11-481K9.4, ATL2, NDUFB9P2

Transcription factor: ZNF676 (zinc finger protein 676)
